Organism: Saccharomyces cerevisiae
Source: YeastCyc, ConsensusPathDB

Genes (8):
CPA1, CPA2, URA1, URA10, URA2, URA3, URA4, URA5

Pathway: UMP biosynthesis II
